Organism: Canis lupus familiaris
Source: Gene Ontology annotations
Aspect: biological process
Evidence codes: IBA biological aspect of ancestor; IEA electronic annotation

Genes annotated directly (1):
- ANGEL2 (angel homolog 2): involved in, IBA; IEA

GO term: mitochondrial mRNA 3'-end processing
Any process involved in forming the mature 3' end of an mRNA molecule that derives from the mitochondrial genome.
Identifier: GO:0090616
Parent terms: is a mitochondrial RNA 3'-end processing; is a mRNA 3'-end processing; is a mitochondrial mRNA processing
